Organism: Mus musculus
Source: Enrichr library MGI Mammalian Phenotype Level 4 2024
Set type: genes associated with a phenotype
Resource: http://www.informatics.jax.org/

Genes (10):
Ednrb Kcnq1 Kit Marveld2 Hgf Mitf Myo7a S1pr2 Slc26a4 Sod1

Set: Thin Stria Vascularis MP:0004364
